Gene list: BCL2
Organism: Homo sapiens
Source: Harmonizome dataset Pathway Commons Protein-Protein Interactions
Set type: interacting protein
Association: protein-protein associations from low-throughput or high-throughput protein-protein interaction data
Measurement: association by data aggregation
B-cell CLL/lymphoma 2. This gene encodes an integral outer mitochondrial membrane protein that blocks the apoptotic death of some cells such as lymphocytes. Constitutive expression of BCL2, such as in the case of translocation of BCL2 to Ig heavy chain locus, is thought to be the cause of follicular lymphoma. Two transcript variants, produced by alternate splicing, differ in their C-terminal ends. [provided by RefSeq, Jul 2008] (NCBI Entrez Gene Database, 596)
Link: http://www.ncbi.nlm.nih.gov/gene/596

Genes (128):
- IKBKG (inhibitor of nuclear factor kappa B kinase regulatory subunit gamma)
- ITPR1 (inositol 1,4,5-trisphosphate receptor type 1)
- AVEN (apoptosis and caspase activation inhibitor)
- ITM2B (integral membrane protein 2B)
- NLRP1 (NLR family pyrin domain containing 1)
- CPT1A (carnitine palmitoyltransferase 1A)
- BRCA1 (BRCA1 DNA repair associated)
- MAPK3 (mitogen-activated protein kinase 3)
- BLK (BLK proto-oncogene, Src family tyrosine kinase)
- PPID (peptidylprolyl isomerase D)
- HRAS (HRas proto-oncogene, GTPase)
- SMN2 (survival of motor neuron 2, centromeric)
- PRKCA (protein kinase C alpha)
- PSEN1 (presenilin 1)
- BAG1 (BAG cochaperone 1)
- BIK (BCL2 interacting killer)
- SPNS1 (SPNS lysolipid transporter 1, lysophospholipid)
- BNIP3 (BCL2 interacting protein 3)
- BBC3 (BCL2 binding component 3)
- PYCARD (PYD and CARD domain containing)
- AMBRA1 (autophagy and beclin 1 regulator 1)
- BCL2L2-PABPN1 (BCL2L2-PABPN1 readthrough)
- BID (BH3 interacting domain death agonist)
- VDAC1 (voltage dependent anion channel 1)
- RBX1 (ring-box 1)
- SQSTM1 (sequestosome 1)
- PRKN (parkin RBR E3 ubiquitin protein ligase)
- PTPA (protein phosphatase 2 phosphatase activator)
- AIFM1 (apoptosis inducing factor mitochondria associated 1)
- HIF1A (hypoxia inducible factor 1 subunit alpha)
- BLID (BH3-like motif containing, cell death inducer)
- PTK2 (protein tyrosine kinase 2)
- CHUK (component of inhibitor of nuclear factor kappa B kinase complex)
- EPHB2 (EPH receptor B2)
- MEX3D (mex-3 RNA binding family member D)
- NR4A1 (nuclear receptor subfamily 4 group A member 1)
- PPP2R5A (protein phosphatase 2 regulatory subunit B'alpha)
- BAG3 (BAG cochaperone 3)
- DAPK1 (death associated protein kinase 1)
- BNIP1 (BCL2 interacting protein 1)
- CALR (calreticulin)
- HRK (harakiri, BCL2 interacting protein)
- LMNB1 (lamin B1)
- PMAIP1 (phorbol-12-myristate-13-acetate-induced protein 1)
- HSPA1B (heat shock protein family A (Hsp70) member 1B)
- RTN4 (reticulon 4)
- AKT1 (AKT serine/threonine kinase 1)
- BCL2L10 (BCL2 like 10)
- HSPA9 (heat shock protein family A (Hsp70) member 9)
- HNRNPD (heterogeneous nuclear ribonucleoprotein D)
- BAG4 (BAG cochaperone 4)
- PPP1CC (protein phosphatase 1 catalytic subunit gamma)
- PPP3CA (protein phosphatase 3 catalytic subunit alpha)
- CDK2 (cyclin dependent kinase 2)
- KEAP1 (kelch like ECH associated protein 1)
- RAF1 (Raf-1 proto-oncogene, serine/threonine kinase)
- TP53 (tumor protein p53)
- TMBIM6 (transmembrane BAX inhibitor motif containing 6)
- PPIF (peptidylprolyl isomerase F)
- FKBP8 (FKBP prolyl isomerase 8)
- PPP2CA (protein phosphatase 2 catalytic subunit alpha)
- NRAS (NRAS proto-oncogene, GTPase)
- UVRAG (UV radiation resistance associated)
- BECN2 (beclin 2)
- IRS2 (insulin receptor substrate 2)
- SF1 (splicing factor 1)
- RHEB (Ras homolog, mTORC1 binding)
- CAPN2 (calpain 2)
- PARP1 (poly(ADP-ribose) polymerase 1)
- RRAS (RAS related)
- NAF1 (nuclear assembly factor 1 ribonucleoprotein)
- TP53AIP1 (tumor protein p53 regulated apoptosis inducing protein 1)
- BNIP3L (BCL2 interacting protein 3 like)
- MDM4 (MDM4 regulator of p53)
- CYCS (cytochrome c, somatic)
- BAD (BCL2 associated agonist of cell death)
- MAPK9 (mitogen-activated protein kinase 9)
- TP53BP2 (tumor protein p53 binding protein 2)
- BECN1 (beclin 1)
- BCL2L1 (BCL2 like 1)
- RAD9A (RAD9 checkpoint clamp component A)
- PRKACA (protein kinase cAMP-activated catalytic subunit alpha)
- BFAR (bifunctional apoptosis regulator)
- TOMM20 (translocase of outer mitochondrial membrane 20)
- ATG12 (autophagy related 12)
- PPP3CC (protein phosphatase 3 catalytic subunit gamma)
- PXN (paxillin)
- MYC (MYC proto-oncogene, bHLH transcription factor)
- NMT2 (N-myristoyltransferase 2)
- ATP2A2 (ATPase sarcoplasmic/endoplasmic reticulum Ca2+ transporting 2)
- CUL3 (cullin 3)
- BNIP2 (BCL2 interacting protein 2)
- MCL1 (MCL1 apoptosis regulator, BCL2 family member)
- MAPK8 (mitogen-activated protein kinase 8)
- CASP8 (caspase 8)
- CASP3 (caspase 3)
- MAPK11 (mitogen-activated protein kinase 11)
- PKMYT1 (protein kinase, membrane associated tyrosine/threonine 1)
- KRAS (KRas proto-oncogene, GTPase)
- PIK3C3 (phosphatidylinositol 3-kinase catalytic subunit type 3)
- SOD1 (superoxide dismutase 1)
- PML (PML nuclear body scaffold)
- MOAP1 (modulator of apoptosis 1)
- BAK1 (BCL2 antagonist/killer 1)
- BCL2L14 (BCL2 like 14)
- IRS1 (insulin receptor substrate 1)
- BCLAF1 (BCL2 associated transcription factor 1)
- VRK2 (VRK serine/threonine kinase 2)
- BNIPL (BCL2 interacting protein like)
- UBC (ubiquitin C)
- SERPINB8 (serpin family B member 8)
- MAPK14 (mitogen-activated protein kinase 14)
- CISD2 (CDGSH iron sulfur domain 2)
- CDK1 (cyclin dependent kinase 1)
- BMF (Bcl2 modifying factor)
- BAX (BCL2 associated X, apoptosis regulator)
- PPP1CA (protein phosphatase 1 catalytic subunit alpha)
- BCAP31 (B cell receptor associated protein 31)
- HSP90AA1 (heat shock protein 90 alpha family class A member 1)
- DYNLL1 (dynein light chain LC8-type 1)
- IKBKB (inhibitor of nuclear factor kappa B kinase subunit beta)
- CRYAB (crystallin alpha B)
- PIN1 (peptidylprolyl cis/trans isomerase, NIMA-interacting 1)
- PPP3R1 (protein phosphatase 3 regulatory subunit B, alpha)
- MAPK1 (mitogen-activated protein kinase 1)
- PPP1CB (protein phosphatase 1 catalytic subunit beta)
- BCL2L11 (BCL2 like 11)
- SIVA1 (SIVA1 apoptosis inducing factor)
